TERB1 (Homo sapiens): relations recorded in curated interaction databases

TERB1 interacts with PINK1 (BioGRID) [PMID 31300519]; TERF1 (IntAct) [PMID 29083416].